Organism: Homo sapiens
Source: DoRothEA, low-confidence levels D and E
Confidence scale: A (highest, curated) to E (lowest, predicted from motifs or co-expression)

Confidence E, positive mode of regulation (723):
AARS1, ABCB11, ABCB7, ABCC9, ABCF3, ABHD18, ABLIM3, ACKR3, ACOT13, ACSL3, ACSS3, ACTBL2, ADAM10, ADGRF4, ADGRL2, ADGRL3, ADI1, AGBL1, AKAP13, AKR1B15, ALPK1, ALPK2, AMY2A, ANK2, ANK3,
ANKRD28, ANKRD50, ANKRD55, ANO3, ANO6, ANO8, ANXA8, AOAH, AQP3, AQP9, ARFGEF1, ARHGAP24, ARHGEF16, ARID4A, ARLN, ARMC8, ARMCX2, ARPC1B, ART4, ASB5, ASXL1, ATM, ATP5MC1, ATPAF1, ATR,
ATRNL1, AZI2, B3GALT5, BARX2, BAZ2B, BBS1, BCAS1, BCAS3, BCL11A, BCL7A, BEX3, BHLHA15, BID, BIRC6, BKGD, BLZF1, BOC, BOLL, BRCA2, BRD4, BRWD1, BRWD3, BTAF1, BTBD8, BTBD9,
BTN1A1, BTNL3, BTNL9, C1orf116, C21orf58, C5orf34, CACNA1E, CADPS, CASP10, CBLC, CCDC15, CCDC178, CCDC181, CCDC28A, CCDC30, CCDC62, CCDC8, CCDC81, CCDC83, CCER2, CCNH, CD300LD, CD3G, CD40LG, CDH1,
CDK15, CELF1, CENPN, CEP120, CEP162, CEP164, CEP290, CEP76, CFAP47, CHAC2, CHI3L2, CHMP4B, CHRM2, CHST9, CIB4, CKB, CLCF1, CLDN24, CLDN4, CLDN8, CLEC4M, CMTR2, CNGA1, CNOT10, CNOT2,
CNR2, CNTN4, COL17A1, COL4A3, COL8A1, COL9A1, COQ2, COXFA4L3, CPA3, CPEB1, CPS1, CPXCR1, CRIPAK, CRYZ, CSAD, CSF1R, CSMD1, CSMD3, CSRP2, CTNNBL1, CTSH, CUL3, CWH43, CYP2A6, CYP2A7,
CYP2C8, CYP3A4, CYP3A5, CYP3A7, CYP3A7-CYP3A51P, DAB1, DACH1, DAPK1, DAPK3, DCAF13, DCAF6, DCSTAMP, DDAH1, DDX19B, DDX27, DDX55, DEFB116, DEFB134, DGKD, DHRS7, DHX9, DMXL2, DNAH5, DNAI4, DNM3,
DOCK8, DOCK9, DPY19L2, DRC9, DRD3, DSE, DYNC1I2, E2F7, ECHDC2, EDN3, EEF1E1, EGFLAM, EGFR, EIF3C, EIF4G3, ELF1, ELF5, ELOF1, ENOX1, EPCAM, EPHB6, EPRS1, EQTN, ERCC2, ERI1,
ERMAP, ERMARD, ESR1, ESRP1, EXOC4, EYA4, EZH1, FAH, FAM120B, FAM131B, FAM13A, FAM153B, FAM182B, FAM186A, FASTKD3, FBLN7, FBP1, FBXO11, FGD1, FGD3, FGFBP1, FMR1, FOSL2, FOXD1, FOXN1,
FOXN4, FSIP2, FSTL4, FXYD3, GALNT5, GAP43, GBA3, GCFC2, GDAP1, GDAP1L1, GEMIN8, GIMAP2, GIPR, GJB1, GJB3, GJB4, GLA, GLRA3, GLS, GNB4, GON4L, GORAB, GPC6, GPM6A, GPR161,
GPR174, GPR87, GPX2, GRB7, GRIA1, GSTA1, GSTA5, GSTCD, HBE1, HDC, HEATR5A, HEG1, HELB, HERC3, HERPUD1, HES1, HESX1, HLA-E, HM13, HMCN1, HMGA2, HMGCS1, HP1BP3, HSD17B2, HSD17B4,
HTR4, HUNK, IDI2, IER3IP1, IFT122, IL18R1, IL38, IL4I1, IL5RA, IL6ST, ILDR1, INAVA, INCENP, INSM1, IPO13, IPO5, IRAG1, IRX4, ITGB6, ITSN1, JADE2, JAZF1, JCHAIN, KANK2, KBTBD2,
KBTBD7, KCNAB1, KCNH5, KCNJ1, KCNJ8, KCNMA1, KCNT2, KCTD3, KERA, KIAA1328, KIF13B, KIZ, KLF5, KLHDC1, KLHL13, KLK2, KLRD1, KLRF1, KMT2A, KMT2E, KMT5B, KPRP, KRT15, KRT23, KRT7,
KRT8, KRT80, KRT84, KRT9, KRTAP1-4, KRTAP19-6, LAMB3, LCE2B, LCE2C, LEPROTL1, LFNG, LGALS4, LGALS8, LINC03041, LMNTD1, LPAR1, LPIN1, LPO, LRATD2, LRP10, LRRC2, LRRC36, LRRC37A3, LRRC70, LRRK2,
LY96, LYPD6B, MACIR, MAGEA4, MAJIN, MAP3K7CL, MAP4, MAP7, MAPK1IP1L, MB, MBNL2, MDM2, MDM4, MED23, MGAM, MID1, MKLN1, MMADHC, MMP12, MOGAT1, MPP4, MRLN, MRPL24, MSI2, MSR1,
MSTN, MTARC1, MTCL2, MTF2, MTG2, MTHFD1L, MTRF1, MTX2, MUC15, MYB, MYO16, NAV2, NBAS, NCCRP1, NCOR1, NDUFA9, NDUFS6, NDUFV1, NEXN, NF1, NFASC, NFATC3, NFIA, NHLH2, NLGN3,
NLN, NLRC5, NMNAT2, NOX1, NOX4, NR3C1, NREP, NT5C2, NT5DC2, NTM, NUP35, NUP62, NUPR2, NUSAP1, NVL, NXF2, NXF2B, OGDH, OGFOD1, OMD, OPA3, OR13A1, OR13C4, OR13C8, OR13D1,
OR13G1, OR1J1, OR1J4, OR1L4, OR2T11, OR2W1, OR4A16, OR4L1, OR4S2, OR51A7, OR51B5, OR51B6, OR51F2, OR52B4, OR5F1, OR5P2, OR5T1, OR8H1, OR8J1, ORC3, OSBPL1A, OSBPL3, OTUD3, OVOL2, OXR1,
P2RY12, PADI3, PAN3, PAPLN, PAPOLG, PBOV1, PBX3, PCDHB6, PCDHGA12, PCDHGA8, PCLO, PDC, PDE1A, PDE4B, PDE4D, PDGFB, PDS5B, PELI1, PGS1, PHACTR1, PHF20L1, PHF21A, PIERCE2, PIGR, PIK3C2G,
PJVK, PKP3, PLCB4, PLEKHA5, PLEKHA6, PLEKHH1, PLET1, PLXDC2, PMCH, PMS1, PNPLA1, POLD3, POLK, POM121, POM121C, POMGNT1, POMZP3, PPARGC1A, PPDPFL, PPFIA1, PPM1L, PPP1CB, PPP1R9A, PPP3CA, PPP3R2,
PPT1, PRKAR1B, PRKCZ, PRLR, PRPF40A, PRPS1L1, PRRC2B, PRSS8, PSD4, PTGER3, PTP4A1, PXYLP1, QTMAN, R3HDM2, RABGEF1, RAD51AP1, RAI14, RALGAPA2, RALGAPB, RAP2C, RAPGEF4, RASA4B, RASAL1, RASAL2, RASGRP3,
RASSF6, RBM33, RBMXL2, REG1B, RELA, REV3L, RFLNA, RGPD1, RGS7, RHBDL2, RHOBTB1, RHOV, RIMBP2, RIMS1, RIPK4, RLN3, RNASE8, RNF111, RNF128, RNF135, RNF148, RNF150, RNF183, RNF217, RNGTT,
RPA2, RPL21, RPS19BP1, RPS6KB1, RPS6KC1, RSPO2, RSRP1, RTN4, RTP5, RUBCNL, RUNX1, S100P, SACK1C, SACK1E, SAMSN1, SBNO1, SCGB1D2, SCNN1A, SCOC, SCP2, SCYL3, SDC1, SDK1, SDR16C5, SDR39U1,
SEMA3D, SEMA3E, SENP7, SERHL2, SERPINB5, SERPINB7, SESN2, SGMS2, SH2D3A, SH3D19, SHMT1, SHROOM2, SIAE, SIPA1L1, SIPA1L3, SIX4, SLAIN1, SLC10A6, SLC11A1, SLC13A3, SLC14A1, SLC16A5, SLC17A3, SLC22A10, SLC22A25,
SLC22A9, SLC24A1, SLC24A2, SLC30A4, SLC30A5, SLC38A1, SLC38A4, SLC3A1, SLC44A4, SLC61A1, SLC7A11, SLCO1C1, SLITRK2, SMARCAD1, SMARCC1, SNRNP48, SNURF, SNX13, SNX14, SNX27, SORBS2, SORL1, SPDYA, SPINK7, SRA1,
SRCAP, SSH3, SSR3, ST7, STIL, STIM1, STK31, STT3A, STX12, SULT1C4, SYNE1, SYNJ1, SYTL2, TADA1, TAS2R16, TAS2R30, TAS2R8, TBL2, TCF4, TCP11X2, TEAD1, TEDC2, TERB2, TEX13A, TFCP2,
THEMIS, TIPIN, TJAP1, TLK1, TMC1, TMCO5A, TMEM50A, TMEM62, TMLHE, TMPRSS2, TMPRSS3, TNFSF4, TNIP1, TNS1, TNS4, TOE1, TP53BP1, TPD52L1, TRIM2, TRIM49B, TRIM62, TRMT10A, TRPV3, TSACC, TWIST1,
UBE2D3, UBR4, UGT2A2, UGT2B7, UGT8, ULK2, ULK4, USP47, UTP6, UVRAG, VAV3, VCPKMT, VEGFA, VNN2, VPS13A, VPS13B, VPS35, VPS54, VRK2, VWA3A, WBP2, WBP2NL, WDPCP, WDR11, WDR64,
WDR72, WFDC10A, WFDC13, WNT3A, WSB2, YBX3, YY1AP1, ZBTB20, ZBTB22, ZBTB26, ZMAT1, ZNF154, ZNF221, ZNF248, ZNF281, ZNF282, ZNF358, ZNF383, ZNF385B, ZNF611, ZNF614, ZNF620, ZNF789

Transcription factor: FOXQ1 (forkhead box Q1)
